dendrite cytoplasm
Gallus gallus, Gene Ontology annotations

All of the contents of a dendrite, excluding the surrounding plasma membrane.

Identifier: GO:0032839
Synonyms: dendritic cytoplasm
Parent terms: is a neuron projection cytoplasm; part of dendrite
Aspect: cellular component
Evidence codes: IEA electronic annotation

Genes annotated directly: located in, IEA (7):
KIF5B, STAU1, UHMK1, RAB17, LRRK2, ZC3H14, STAU2
